Organism: Saccharomyces cerevisiae S288C
Source: Gene Ontology annotations
Aspect: molecular function
Evidence codes: IDA direct assay; IEA electronic annotation

Genes annotated directly (1):
- NUC1 (ribonuclease): enables, IDA PMID:3286639; IEA

Genes annotated directly: enables, IEA (6):
- DSS1 (exoribonuclease II)
- IRE1 (bifunctional endoribonuclease/protein kinase IRE1)
- DIS3 (exosome catalytic subunit DIS3)
- SSD1 (mRNA-binding translational repressor SSD1)
- NGL3 (3'-5' poly(A) RNA exonuclease)
- NGL2 (RNA exonuclease)

Further genes annotated to more specific terms (101):
- SEN15 (Sen15p)
- POP2 (CCR4-NOT core DEDD family RNase subunit POP2)
- YDR210C-D (gag-pol fusion protein)
- YBL005W-B (gag-pol fusion protein)
- YOR343W-B (gag-pol fusion protein)
- YNL054W-B (gag-pol fusion protein)
- DBR1 (RNA lariat debranching enzyme)
- YMR050C (gag-pol fusion protein)
- YPL060C-A (gag-pol fusion protein)
- YOR142W-B (gag-pol fusion protein)
- POP3 (Pop3p)
- RRP6
- CCR4 (CCR4-NOT core exoribonuclease subunit CCR4)
- YMR045C (gag-pol fusion protein)
- POP1 (ribonuclease P/MRP protein subunit POP1)
- YJR029W (gag-pol fusion protein)
- RPM2 (ribonuclease P)
- RNH201 (ribonuclease H2 catalytic subunit RNH201)
- YML039W (gag-pol fusion protein)
- YDR261C-D (gag-pol fusion protein)
- YSH1 (cleavage polyadenylation factor subunit YSH1)
- YGR038C-B (gag-pol fusion protein)
- SUV3 (ATP-dependent RNA helicase SUV3)
- YGR109W-B (gag-pol fusion protein)
- YHL009W-B (gag-pol fusion protein)
- YBL100W-B (gag-pol fusion protein)
- YJL113W (gag-pol fusion protein)
- SEN54 (tRNA splicing endonuclease subunit SEN54)
- NGL1 (RNA exonuclease)
- POP7 (ribonuclease P/MRP protein subunit POP7)
- RRP17 (rRNA-processing protein RRP17)
- REX3 (RNA exonuclease)
- LCL3 (Lcl3p)
- YER138C (gag-pol fusion protein)
- YPR158W-B (gag-pol fusion protein)
- YER160C (gag-pol fusion protein)
- YLR157C-B (gag-pol fusion protein)
- RCL1 (rRNA-processing endoribonuclease)
- MRPL3 (mitochondrial 54S ribosomal protein mL44 MRPL3)
- NME1 (ncRNA)
- DOM34 (ribosome dissociation factor DOM34)
- DDP1 (polyphosphatase DDP1)
- YPL257W-B (gag-pol fusion protein)
- YLR035C-A (gag-pol fusion protein)
- CUE2 (Cue2p)
- YNL284C-B (gag-pol fusion protein)
- TRZ1 (tRNase Z)
- YBR012W-B (gag-pol fusion protein)
- LAS1 (rRNA-processing protein LAS1)
- YIL082W-A (gag-pol fusion protein)
- XRN1 (chromatin-binding exonuclease XRN1)
- YOL103W-B (gag-pol fusion protein)
- DXO1 (Dxo1p)
- RNH202 (Rnh202p)
- YDR261W-B (gag-pol fusion protein)
- YLR410W-B (gag-pol fusion protein)
- POP5 (RNA-binding protein POP5)
- POP8 (ribonuclease P)
- YDR034C-D (gag-pol fusion protein)
- NOB1 (rRNA-binding endoribonuclease)
- RNH203 (Rnh203p)
- YDR316W-B (gag-pol fusion protein)
- RPR1 (ncRNA)
- RPR2 (ribonuclease P protein subunit RPR2)
- POP6 (ribonuclease P/MRP protein subunit POP6)
- PAN2 (poly(A)-specific ribonuclease)
- YCL019W (gag-pol fusion protein)
- USB1 (phosphoric diester hydrolase)
- FLP1
- SEN2 (tRNA splicing endonuclease subunit SEN2)
- YGR027W-B (gag-pol fusion protein)
- YHR214C-B (gag-pol fusion protein)
- YML045W (gag-pol fusion protein)
- FCF1 (rRNA-processing protein FCF1)
- YLR227W-B (gag-pol fusion protein)
- RNH1 (RNA-DNA hybrid ribonuclease)
- RNH70 (Rnh70p)
- YFL002W-A (gag-pol fusion protein)
- POP4 (RNase P/RNase MRP complex subunit)
- SEN34 (tRNA splicing endonuclease subunit SEN34)
- RAT1 (ssRNA exonuclease RAT1)
- RPM1 (ncRNA)
- YPR170W-B (uncharacterized protein)
- YGR161C-D (gag-pol fusion protein)
- YDR365W-B (gag-pol fusion protein)
- VMS1 (Vms1p)
- SWT1 (mRNA-processing endoribonuclease)
- YJR027W (gag-pol fusion protein)
- YAR009C (truncated gag-pol fusion protein)
- YPR158C-D (gag-pol fusion protein)
- RAI1
- REX2 (Rex2p)
- MRPL15 (mitochondrial 54S ribosomal protein mL57 MRPL15)
- YDR098C-B (gag-pol fusion protein)
- RNY1 (ribonuclease T2)
- RNT1 (ribonuclease III)
- RPP1 (RNA-binding RNA processing protein RPP1)
- YGR161W-B (gag-pol fusion protein)
- YOR192C-B (gag-pol fusion protein)
- YDR210W-B (gag-pol fusion protein)
- YPR137C-B (gag-pol fusion protein)

GO term: RNA nuclease activity
Catalysis of the cleavage of phosphodiester bonds in chains of RNA.
Identifier: GO:0004540
Synonyms: ribonuclease activity
Parent terms: is a nuclease activity; is a catalytic activity, acting on RNA
Child terms with annotated genes: RNA endonuclease activity (91); RNA exonuclease activity (20); tRNA-specific ribonuclease activity (17); double-stranded RNA-specific ribonuclease activity (3)
